microRNA set: TMEM230
Species: Homo sapiens
Database: miEAA, miRTarBase mature

microRNAs (1):
hsa-miR-26b-5p
